fatty acid synthase complex
Homo sapiens, Harmonizome dataset COMPARTMENTS Text-mining Protein Localization Evidence Scores

A multienzyme complex that catalyses the synthesis of fatty acids from acetyl CoA. (Gene Ontology, GO_0005835)

Set type: cellular component
Association: protein-cellular component associations from automated text-mining of biomedical literature
Measurement: association by text-mining

Genes (40):
NDUFAB1 OXSM FASN ARMC1 MECR RPP14 DECR1 HSD17B4 ACACA G6PD ASPA LDHAL6B PIKFYVE CNOT1 ME2 SNRPD1 ACACB GK LDHAL6A ME1 ISYNA1 ACSL1 LDHC NMT1 FADD
ME3 ACLY TRADD LDHB SPO11 CHKA SCARB2 COX5A CD36 LDHA SCARB1 LMAN1 HGF OGDH SP1
